GO term: L-alanine:2-oxoglutarate transaminase activity
Species: Xenopus laevis
Database: Gene Ontology annotations
Description: Catalysis of the reaction: L-alanine + 2-oxoglutarate = pyruvate + L-glutamate.
Identifier: GO:0004021
Synonyms: L-alanine:2-oxoglutarate aminotransferase activity
Parent terms: is a L-alanine:oxo-acid transaminase activity
Aspect: molecular function
Evidence codes: IEA electronic annotation; ISS sequence or structural similarity

Genes annotated directly (3):
- gpt2.L (glutamic-pyruvate transaminase (alanine aminotransferase) 2 L homeolog): enables, IEA
- gpt.L (glutamic-pyruvate transaminase (alanine aminotransferase) L homeolog): enables, IEA; ISS
- gpt.S (glutamic-pyruvate transaminase (alanine aminotransferase) S homeolog): enables, IEA
